Organism: Caenorhabditis elegans
Source: WormEnrichr library GO Biological Process 2018
Set type: genes annotated to a Gene Ontology biological process

Genes (20):
- abhd-5.1 (Abhydrolase domain-containing protein abhd-5.1)
- abhd-5.2 (Abhydrolase domain-containing protein abhd-5.2)
- acox-1.1 (Acyl-coenzyme A oxidase acox-1.1)
- acox-1.2 (Acyl-coenzyme A oxidase acox-1.2)
- acox-1.3 (Acyl-coenzyme A oxidase acox-1.3)
- acox-1.4 (Acyl-coenzyme A oxidase acox-1.4)
- acox-1.5 (putative acyl-coenzyme A oxidase acox-1.5)
- acox-1.6 (Acyl-coenzyme A oxidase)
- acox-3 (Acyl-coenzyme A oxidase acox-3)
- atgl-1 (PNPLA domain-containing protein;Patatin-like phospholipase domain-containing protein atgl-1)
- B0524.2 (PNPLA domain-containing protein)
- C31H5.1 (AB hydrolase-1 domain-containing protein)
- ceh-6 (Homeobox protein ceh-6)
- D1054.1 (PNPLA domain-containing protein)
- dyf-11 (TRAF3-interacting protein 1)
- F35H12.5 (uncharacterized protein)
- lid-1 (AB hydrolase-1 domain-containing protein;Abhydrolase domain-containing protein lid-1)
- pod-2 (acetyl-CoA carboxylase;biotin carboxylase)
- sca-1 (Calcium-transporting ATPase)
- vha-5 (V-type proton ATPase 116 kDa subunit a 2)

Gene set: chemical homeostasis (GO:0048878)
